Deoxyribonuclease I (DNASE1)
Therapeutic Target Database, literature-reported target

Gene: DNASE1
Synonyms: Herpesvirus alkaline deoxyribonuclease; Herpesvirus alkaline DNase; Dornase alfa; DNase I; DNASE1; Alkaline deoxyribonuclease
Class: Endodeoxyribonucleases
EC number: EC 3.1.21.1
Function: Among other functions, seems to be involved in cell death by apoptosis. Binds specifically to G-actin and blocks actin polymerization.

Drugs by highest clinical status
Investigative: Alpha-D-Mannose (inhibitor)
